Organism: Homo sapiens
Source: Harmonizome
Protein domains predicted for gene products based on sequence similarity to known domain signatures

Rad4/PNGase transglutaminase-like fold: XPC
Voltage-dependent calcium channel, L-type, beta-3 subunit: CACNB3
Ubiquitin-related modifier 1: URM1
SH3-like domain, bacterial-type: MYCBP2
Myelin transcription factor 1: MYT1, MYT1L, ST18
GTP cyclohydrolase I domain: GCH1
SAF domain: NANS
NADH-quinone oxidoreductase, subunit D: NDUFS2
3-oxoacid CoA-transferase, subunit B: OXCT1, OXCT2
HCCA isomerase/glutathione S-transferase kappa: GSTK1
Fas apoptotic inhibitory molecule: FAIM
Gamma-tubulin complex component protein: TUBGCP2, TUBGCP3, TUBGCP4, TUBGCP5, TUBGCP6
Eukaryotic translation initiation factor 3 subunit M: EIF3M
Sedoheptulokinase: SHPK
ATP-sulfurylase PUA-like domain: PAPSS1, PAPSS2
Uncharacterised protein family UPF0515: SHFL
Zinc finger C2HC domain-containing protein 1C: ZC2HC1C
Rab15 effector: REP15
CPH domain: CUL7, CUL9, HERC2
Calcineurin-like phosphoesterase domain, lpxH type: MPPE1, VPS29
Manganese/iron superoxide dismutase: SOD2
Voltage-dependent calcium channel, L-type, alpha-1C subunit: CACNA1C
Surfactant protein C, N-terminal propeptide: SFTPC
Carbohydrate kinase, FGGY, C-terminal: FGGY, GK, GK2, GK5, XYLB
NADH dehydrogenase subunit 2, C-terminal: MT-ND2
Polyprenyl synthetase: FDPS, GGPS1, PDSS1, PDSS2
Ribosomal protein L13, conserved site: MRPL13, RPL13A
Apoptosis regulator, Bcl-2 protein, BH4: BCL2, BCL2L1, BCL2L2
Lipid phosphate phosphatase-related protein type 3: PLPPR3
Cytochrome c-like domain: CYC1, CYCS

Collection: InterPro Predicted Protein Domain Annotations
